microRNA set: integrin alphav-beta5 complex (GO:0034684)
Species: Mus musculus
Database: miEAA, GO Annotations indirect mature

microRNAs (13):
- mmu-miR-1190
- mmu-miR-15a-5p
- mmu-miR-15b-5p
- mmu-miR-16-5p
- mmu-miR-1906
- mmu-miR-1907
- mmu-miR-195a-5p
- mmu-miR-1968-5p
- mmu-miR-214-3p
- mmu-miR-322-5p
- mmu-miR-497a-5p
- mmu-miR-761
- mmu-miR-883a-5p
